Organism: Homo sapiens
Source: Harmonizome dataset DisGeNET Gene-Disease Associations
Set type: disease
Association: gene-disease associations curated from genetic association studies
Measurement: genetic association by data aggregation from genome-wide association and other genetic association studies

Genes (9):
ATP4A CBLIF CCKBR CDKN1B PIK3CA PIK3CB PIK3CD PIK3CG SLC18A2

Gene set: Gastric Neuroendocrine Tumor
Link: https://www.disgenet.org/browser/0/1/0/C3272399
